3-hydroxydicarboxylic aciduria
Homo sapiens, Human Phenotype Ontology gene annotations

The concentration of 2-hydroxydicarboxylic acid in the urine, normalized for urine concentration, is above the upper limit of normal.

Identifier: HP:0008160
Parent terms: is a Elevated urinary dicarboxylic acid level

Genes with this phenotype in their diseases (3):
- COX16 (cytochrome c oxidase assembly factor COX16): mitochondrial complex IV deficiency, nuclear type 22 (OMIM:619355, 1/2)
- NDUFS4 (NADH:ubiquinone oxidoreductase subunit S4): mitochondrial complex I deficiency, nuclear type 1 (OMIM:252010, 1/2)
- TRMU (tRNA mitochondrial 2-thiouridylase): acute infantile liver failure due to synthesis defect of mtDNA-encoded proteins (OMIM:613070, 13/13)
